granulomatous dermatitis
Homo sapiens, Harmonizome dataset DISEASES Text-mining Gene-Disease Association Evidence Scores

Set type: disease
Association: gene-disease associations from automated text-mining of biomedical literature
Measurement: association by text-mining

Genes (14):
FOXC1, NOD2, TNFRSF1B, CD8A, CD68, S100A9, IL1RN, CD163, GLS2, NELFCD, CD79A, TNF, IFNB1, PRTN3
